Disease: primary ovarian insufficiency
Species: Rattus norvegicus
Database: Rat Genome Database disease ontology annotations
Description: An ovarian disease where ovaries do not produce estrogen despite high levels of circulating gonadotropins in women under 40.
Identifier: DOID:5426
Synonyms: gonadotropin resistant ovary syndrome; INHERITED PRIMARY OVARIAN FAILURE; POF; premature ovarian failure; premature ovarian insufficiency; resistant ovary syndrome
Parent terms: is a Primary Ovarian Failure
Child terms with annotated genes: primary ovarian insufficiency 1 (2); primary ovarian insufficiency 2A (1); primary ovarian insufficiency 2B (1); primary ovarian insufficiency 3 (2); primary ovarian insufficiency 5 (1); primary ovarian insufficiency 6 (1); primary ovarian insufficiency 7 (1); primary ovarian insufficiency 8 (1); primary ovarian insufficiency 9 (1); primary ovarian insufficiency 10 (1); primary ovarian insufficiency 11 (1); primary ovarian insufficiency 12 (1); primary ovarian insufficiency 13 (1); primary ovarian insufficiency 14 (1); primary ovarian insufficiency 15 (1); primary ovarian insufficiency 16 (23); primary ovarian insufficiency 17 (1); primary ovarian insufficiency 18 (1); primary ovarian insufficiency 19 (1); Premature Ovarian Failure, Familial (3); Primary Ovarian Insufficiency 20 (1); MUSCULAR DYSTROPHY, CONGENITAL HEARING LOSS, AND OVARIAN INSUFFICIENCY SYNDROME (1); Primary Ovarian Insufficiency 21 (1); Primary Ovarian Insufficiency 22 (1); Primary Ovarian Insufficiency 25 (1)
Evidence codes: ISO sequence orthology; ISS sequence or structural similarity

Genes annotated directly (113):
- Ackr3 (atypical chemokine receptor 3): ISO from ClinVar PMID:25741868
- Adamts1 (ADAM metallopeptidase with thrombospondin type 1 motif, 1): ISO from ClinVar PMID:25741868
- Adamts5 (ADAM metallopeptidase with thrombospondin type 1 motif, 5): ISO from ClinVar PMID:25741868
- Adamts6 (ADAM metallopeptidase with thrombospondin type 1 motif, 6): ISO from ClinVar PMID:25741868
- Aff2 (ALF transcription elongation factor 2): ISO from ClinVar PMID:25741868
- Afp (alpha-fetoprotein): ISO from ClinVar PMID:25741868
- Amhr2 (anti-Mullerian hormone receptor type 2): ISO from ClinVar PMID:25741868
- Ankrd31 (ankyrin repeat domain 31): ISO from ClinVar PMID:25741868
- Atg2a (autophagy related 2A): ISO from ClinVar PMID:25741868
- Atg7 (autophagy related 7): ISO from ClinVar PMID:25741868
- Atg9b (autophagy related 9B): ISO from ClinVar PMID:25741868
- Bbs9 (Bardet-Biedl syndrome 9): susceptibility, ISO PMID:18349106
- Birc6 (baculoviral IAP repeat-containing 6): ISO from ClinVar
- Bmal1 (basic helix-loop-helix ARNT like 1): ISO from ClinVar PMID:25741868
- Bmp15 (bone morphogenetic protein 15): susceptibility, ISO PMID:16508750
- Bmp6 (bone morphogenetic protein 6): ISO from ClinVar PMID:25741868
- Bmpr1b (bone morphogenetic protein receptor type 1B): ISO from ClinVar PMID:25741868
- Bnc1 (basonuclin zinc finger protein 1): ISO from ClinVar PMID:25741868
- Brd3 (bromodomain containing 3): ISO from ClinVar PMID:25741868
- Brdt (bromodomain testis associated): ISO from ClinVar PMID:25741868
- Brwd1 (bromodomain and WD repeat domain containing 1): ISO from ClinVar PMID:25741868
- C3 (complement C3): ISO from ClinVar PMID:25741868
- Camsap2 (calmodulin regulated spectrin-associated protein family, member 2): ISO from ClinVar PMID:25741868
- Ccnt2 (cyclin T2): ISO from ClinVar PMID:25741868
- Cdc7 (cell division cycle 7): ISO from ClinVar PMID:25741868
- Cenpi (centromere protein I): ISO from ClinVar PMID:25741868
- Ckb (creatine kinase B): ISO from ClinVar PMID:25741868
- Clpb (ClpB family mitochondrial disaggregase): ISO from ClinVar
- Crocc (ciliary rootlet coiled-coil, rootletin): ISO from ClinVar PMID:25741868
- Cyp17a1 (cytochrome P450, family 17, subfamily a, polypeptide 1): ISO from ClinVar PMID:25741868
- Cyp2c6 (cytochrome P450, family 2, subfamily C, polypeptide 6): ISO from CTD PMID:15248218
- Diaph2 (diaphanous-related formin 2): susceptibility, ISO PMID:9070928
- Dmrt3 (doublesex and mab-3 related transcription factor 3): ISO from ClinVar PMID:25741868
- Dnah1 (dynein, axonemal, heavy chain 1): ISO from ClinVar PMID:25741868
- Dnah6 (dynein, axonemal, heavy chain 6): ISO from ClinVar PMID:25741868
- Dppa2 (developmental pluripotency-associated 2): ISO from ClinVar PMID:25741868
- Eif2b2 (eukaryotic translation initiation factor 2B subunit beta): ISO from ClinVar PMID:11704758
- Ercc1 (ERCC excision repair 1, endonuclease non-catalytic subunit): ISO from ClinVar PMID:25741868
- Ercc6l2 (ERCC excision repair 6 like 2): ISO from ClinVar PMID:24507776
- Esrrb (estrogen-related receptor beta): ISO from ClinVar PMID:25741868
- Esrrg (estrogen-related receptor gamma): ISO from ClinVar PMID:25741868
- Fanca (FA complementation group A): ISO PMID:24045675
- Fance (FA complementation group E): ISO PMID:26939056
- Fmr1 (fragile X messenger ribonucleoprotein 1): ISO from CTD PMID:12548733; ISO from ClinVar PMID:25741868
- Foxl2 (forkhead box L2): ISO from ClinVar PMID:25741868
- Fyn (FYN proto-oncogene, Src family tyrosine kinase): ISO from ClinVar PMID:25741868
- Galt (galactose-1-phosphate uridylyltransferase): ISO from ClinVar PMID:17876724
- Gdf9 (growth differentiation factor 9): ISO from ClinVar PMID:25741868
- Ggps1 (geranylgeranyl diphosphate synthase 1): ISO from ClinVar PMID:25741868
- Gli1 (GLI family zinc finger 1): ISO from ClinVar PMID:25741868
- Grem1 (gremlin 1, DAN family BMP antagonist): ISO from ClinVar PMID:25741868
- Herc1 (HECT and RLD domain containing E3 ubiquitin protein ligase family member 1): ISO from ClinVar PMID:25741868
- Igf2r (insulin-like growth factor 2 receptor): ISO from ClinVar PMID:25741868
- Igsf10 (immunoglobulin superfamily, member 10): ISO from ClinVar PMID:25741868
- Khdrbs1 (KH RNA binding domain containing, signal transduction associated 1): ISO from ClinVar PMID:25741868
- Lars2 (leucyl-tRNA synthetase 2, mitochondrial): ISO from ClinVar PMID:25741868
- Lepr (leptin receptor): ISO from ClinVar PMID:25741868
- Lig4 (DNA ligase 4): ISO from ClinVar PMID:11779494
- Mcm9 (minichromosome maintenance 9 homologous recombination repair factor): ISO from ClinVar PMID:25741868
- Mecom (MDS1 and EVI1 complex locus): ISO from ClinVar PMID:17576681
- Mlh3 (mutL homolog 3): ISO from ClinVar PMID:25741868
- Mov10 (Mov10 RNA helicase): ISO from ClinVar PMID:25741868
- Mrps22 (mitochondrial ribosomal protein S22): ISO from ClinVar PMID:31042289
- Mrps7 (mitochondrial ribosomal protein S7): ISO from ClinVar PMID:25741868
- Myc (MYC proto-oncogene, bHLH transcription factor): ISO from ClinVar PMID:25741868
- Nbas (NBAS subunit of NRZ tethering complex): ISO from ClinVar PMID:25741868
- Nbn (nibrin): ISO from ClinVar PMID:16415040
- Nek8 (NIMA-related kinase 8): ISO from ClinVar PMID:23418306
- Nfe2l2 (NFE2 like bZIP transcription factor 2): ISO from CTD PMID:26247513
- Nobox (NOBOX oogenesis homeobox): ISO from ClinVar PMID:25741868
- Nos3 (nitric oxide synthase 3): ISO from ClinVar PMID:25741868
- Notch2 (notch receptor 2): ISO from ClinVar PMID:25741868
- Nr5a1 (nuclear receptor subfamily 5, group A, member 1): ISO from CTD PMID:19246354
- Nr5a2 (nuclear receptor subfamily 5, group A, member 2): ISO from ClinVar PMID:25741868
- Ntrk1 (neurotrophic receptor tyrosine kinase 1): ISO from ClinVar PMID:25741868
- Ntrk3 (neurotrophic receptor tyrosine kinase 3): ISO from ClinVar PMID:25741868
- Nup107 (nucleoporin 107): ISO from ClinVar PMID:25741868
- Nup155 (nucleoporin 155): ISO from ClinVar PMID:25741868
- Padi6 (peptidyl arginine deiminase 6): ISO from ClinVar PMID:31042289
- Pard3 (par-3 family cell polarity regulator): ISO from ClinVar PMID:25741868
- Pex6 (peroxisomal biogenesis factor 6): ISO from ClinVar PMID:19877282
- Pik3cd (phosphatidylinositol-4,5-bisphosphate 3-kinase, catalytic subunit delta): ISO from ClinVar PMID:31031754
- Polg (DNA polymerase gamma, catalytic subunit): ISO from ClinVar PMID:14635118; ISO PMID:16595552
- Por (cytochrome p450 oxidoreductase): ISO from ClinVar PMID:25741868
- Prim1 (DNA primase subunit 1): ISO from ClinVar PMID:25741868
- Prlr (prolactin receptor): ISO from ClinVar PMID:25741868
- Rad50 (RAD50 double strand break repair protein): ISO from ClinVar PMID:16385572
- Rad51c (RAD51 paralog C): ISO from ClinVar PMID:22476429
- Rad54l (RAD54 like): ISO from ClinVar PMID:25741868
- Rec8 (REC8 meiotic recombination protein): ISO from ClinVar PMID:25741868
- Rictor (RPTOR independent companion of MTOR, complex 2): ISO from ClinVar PMID:25741868
- Ryr3 (ryanodine receptor 3): ISO from ClinVar PMID:25741868
- Sh2b1 (SH2B adaptor protein 1): ISO from ClinVar PMID:25741868
- Sirt6 (sirtuin 6): ISO from ClinVar PMID:25741868
- Six6os1 (Six6 opposite strand transcript 1): ISO from ClinVar PMID:25741868
- Sox3 (SRY-box transcription factor 3): ISO from ClinVar PMID:25741868
- Ssh1 (slingshot protein phosphatase 1): ISO from ClinVar PMID:25741868
- Stag1 (STAG1 cohesin complex component): ISO from ClinVar PMID:25741868
- Stag3 (STAG3 cohesin complex component): ISO from ClinVar PMID:25741868
- Sycp2l (synaptonemal complex protein 2-like): ISO from ClinVar PMID:25741868
- Tars2 (threonyl-tRNA synthetase 2, mitochondrial): ISO from ClinVar PMID:25741868
- Tfam (transcription factor A, mitochondrial): ISO from ClinVar PMID:25741868
- Tg (thyroglobulin): ISO from ClinVar PMID:28492532
- Thbs1 (thrombospondin 1): ISO from ClinVar PMID:25741868
- Top1mt (DNA topoisomerase I mitochondrial): ISO from ClinVar PMID:25741868
- Tp63 (tumor protein p63): ISO from ClinVar
- Ubr4 (ubiquitin protein ligase E3 component n-recognin 4): ISO from ClinVar PMID:25741868
- Usp53 (ubiquitin specific peptidase 53): ISO from ClinVar PMID:25741868
- Whamm (WASP homolog associated with actin, golgi membranes and microtubules): ISO from ClinVar PMID:25741868
- Wt1 (WT1 transcription factor): ISO from ClinVar PMID:25741868; ISO from CTD PMID:26358501
- Xpnpep2 (X-prolyl aminopeptidase 2): ISO from CTD PMID:25568306; ISO from ClinVar PMID:25741868
- Xpo5 (exportin 5): susceptibility, ISO PMID:23549446
- Zfp462 (zinc finger protein 462): ISO from ClinVar PMID:25741868

Genes annotated directly: ISS from MouseDO (4):
Exosc10 Fancf Polr3h Rnf111

Further genes annotated to more specific terms (28):
Sohlh1, Prdm9, Hsf2bp, Ago2, Polr2c, Meiob, Axl, Mcm8, Pgrmc1, Spidr, Bmpr2, Figla, Msh4, Brip1, Msh5, Smc1b, Ercc6, Hfm1, Spata22, Amh, Syce1, Pof1b, Xrcc2, Fancm, Kash5,
Fshr, Mga, Brca2
